Ichthyosis linearis circumflexa
Homo sapiens, Enrichr library Rare Diseases GeneRIF ARCHS4 Predictions

Set type: genes associated with a disease
Resource: https://www.ncbi.nlm.nih.gov/gene/about-generif

Genes (200):
A2ML1, AADACL2, AADACL3, ABCA12, ACP7, ADGRF4, AHNAK2, ALDH3B2, ALOX12B, ALOXE3, ANXA8L1, AQP3, ASPRV1, AWAT2, BNIPL, BPIFC, C6orf132, CALML3, CALML5, CAPNS2, CARD18, CASP14, CDSN, CERS3, CLCA2,
CLDN1, CNFN, COL17A1, CRCT1, CRNN, CRYBG2, CST6, CSTA, CTC-518B2.8, CWH43, CYP4F22, DEFB103A, DEFB103B, DEFB4A, DEFB4B, DGAT2L6, DMKN, DSC1, DSC2, DSC3, DSG1, DSG3, DSP, DUOXA1, ELOVL3,
ENDOU, EPHX3, EPS8L1, EVPL, FAM25A, FAM25BP, FLG, FLG2, FOXN1, GJB2, GJB3, GJB4, GJB5, GJB6, GLTP, GRHL1, GRHL3, GSDMA, GSDMC, HAL, HR, IFFO2, IL20RB, IL36G, IL36RN,
IL37, IRF6, IVL, JUP, KCNK7, KLF5, KLK10, KLK12, KLK13, KLK5, KLK7, KLK8, KPLCE, KPRP, KRT1, KRT10, KRT13, KRT14, KRT16, KRT2, KRT23, KRT25, KRT27, KRT4, KRT6A,
KRT6B, KRT6C, KRT77, KRT78, KRT79, KRTDAP, LAD1, LCE1A, LCE1B, LCE1C, LCE1E, LCE1F, LCE2A, LCE2B, LCE2C, LCE2D, LCE3D, LCE3E, LCE5A, LCE6A, LGALS7, LGALS7B, LIPM, LORICRIN, LY6D,
LY6G6C, LYPD3, MAB21L4, MTRNR2L2, MUC21, NCCRP1, NECTIN1, NECTIN4, NLRP10, PERP, PGLYRP3, PGLYRP4, PI3, PKP1, PKP3, PLA2G2F, PLA2G4D, PLA2G4E, PLA2G4F, PM20D1, PNLIPRP3, POF1B, PPL, PSAPL1, PSORS1C2,
RAB25, RDH12, RHCG, RNASE7, RNF39, RP1-20N18.10, S100A7, S100A7A, SACK1B, SACK1C, SACK1G, SBSN, SCEL, SDC1, SDR9C7, SERPINA12, SERPINB12, SERPINB13, SERPINB4, SERPINB5, SERPINB7, SFN, SH3RF2, SLC10A6, SLURP1,
SPINK5, SPRR1A, SPRR1B, SPRR2A, SPRR2B, SPRR2D, SPRR2E, SPRR2F, SPRR2G, SPRR4, SULT2B1, TCHH, TGM1, TGM3, TGM5, TMEM79, TMEM86A, TMPRSS11D, TMPRSS13, TP63, TRIM29, WFDC12, WFDC5, XKRX, ZNF750
